Organism: Macaca mulatta
Source: Gene Ontology annotations
Aspect: molecular function
Evidence codes: IBA biological aspect of ancestor; IEA electronic annotation

Genes annotated directly (2):
- SRP68: enables, IBA; IEA
- SRPRA (SRP receptor subunit alpha): enables, IBA; IEA

Genes annotated directly: enables, IEA (4):
- DERL1 (derlin 1)
- DERL2 (derlin 2)
- DERL3 (derlin 3)
- SRP72

GO term: signal recognition particle binding
Binding to a signal recognition particle.
Identifier: GO:0005047
Parent terms: is a ribonucleoprotein complex binding
